Gene set: cellular response to xenobiotic stimulus
Species: Homo sapiens
Database: Harmonizome dataset GO Biological Process Annotations 2025
Link: http://amigo.geneontology.org/amigo/term/GO:0071466
Set type: biological process
Association: gene-biological process associations from curated gene annotations
Measurement: association by literature curation

Genes (27):
- KCNQ1 (potassium voltage-gated channel subfamily Q member 1)
- MEF2C (myocyte enhancer factor 2C)
- CRHBP (corticotropin releasing hormone binding protein)
- ADIPOQ (adiponectin, C1Q and collagen domain containing)
- TP53 (tumor protein p53)
- PPM1F (protein phosphatase, Mg2+/Mn2+ dependent 1F)
- NKX3-1 (NK3 homeobox 1)
- CERS1 (ceramide synthase 1)
- VAV1 (vav guanine nucleotide exchange factor 1)
- TFRC (transferrin receptor)
- KCNH2 (potassium voltage-gated channel subfamily H member 2)
- AIM2 (absent in melanoma 2)
- RBM22 (RNA binding motif protein 22)
- HTR1B (5-hydroxytryptamine receptor 1B)
- GAS6 (growth arrest specific 6)
- PDE4B (phosphodiesterase 4B)
- GPLD1 (glycosylphosphatidylinositol specific phospholipase D1)
- MYC (MYC proto-oncogene, bHLH transcription factor)
- RAP2A (RAP2A, member of RAS oncogene family)
- FBP1 (fructose-bisphosphatase 1)
- PDE2A (phosphodiesterase 2A)
- ACER2 (alkaline ceramidase 2)
- KCNE2 (potassium voltage-gated channel subfamily E regulatory subunit 2)
- PPM1E (protein phosphatase, Mg2+/Mn2+ dependent 1E)
- REST (RE1 silencing transcription factor)
- IL1B (interleukin 1 beta)
- VAV2 (vav guanine nucleotide exchange factor 2)
